# Natural killer cell, Fetus

Organism: Homo sapiens
Source: CellMarker 2.0
Tissue: Fetus
Condition: normal

Marker genes (2):
- NCAM1 (neural cell adhesion molecule 1): reported as CD56; experiment (PMID 31474997)
- CD7 (CD7 molecule): experiment (PMID 31474997)

Cell Ontology: CL:0000623
Papers: Early-Life Compartmentalization of Immune Cells in Human Fetal Tissues Revealed by High-Dimensional Mass Cytometry. Frontiers in immunology 2019 (PMID 31474997)
